Galloway-Mowat syndrome
Rattus norvegicus, Alliance of Genome Resources disease annotations

A syndrome that is characterized by developmental delay, progressive microcephaly, cerebral and cerebellar atrophy with extrapyramidal involvement, and optic atrophy.

Identifier: DOID:0080694
Synonyms: CAMOS; cerebellar ataxia with mental retardation, optic atrophy, and skin abnormalities; Galloway syndrome; GAMOS; microcephaly, hiatal hernia and nephrotic syndrome; microcephaly, hiatus hernia, and nephrotic syndrome
Parent terms: is a microcephaly; is a hiatus hernia; is a syndrome; is a nephrosis; is a primary cerebellar degeneration
Child terms with annotated genes: Galloway-Mowat syndrome 6 (1); Galloway-Mowat syndrome 7 (1); Galloway-Mowat syndrome 8 (1); Galloway-Mowat syndrome 9 (1); Galloway-Mowat syndrome 10 (1); Galloway-Mowat syndrome 2 (4); Galloway-Mowat syndrome 3 (1); Galloway-Mowat syndrome 4 (2); Galloway-Mowat syndrome 5 (1)
Evidence codes: IEA electronic annotation

Associated genes (2):
- Nup133 (nucleoporin 133): implicated via orthology, IEA based on nup133 (Dre)
- Wdr73 (WD repeat domain 73): implicated via orthology, IEA based on WDR73 (Hsa)

Further genes annotated to more specific terms (12):
Ctag2, Ctag2l1, Ctag2l2, Gon7, Lage3, Nup107, Osgep, Tp53rka, Tp53rkb, Tprkb, Wdr4, Yrdc
